Disease: immunodeficiency 35
Species: Mus musculus
Database: Alliance of Genome Resources disease annotations
Description: A primary immunodeficiency disease characterized by increased susceptibility to mycobacterial infection after BCG vaccination and impaired cellular responses to IL-12, IFN-alpha/beta, IL-23, and IL-10 that has material basis in homozygous or compound heterozygous mutation in the TYK2 gene on chromosome 19p13.2.
Identifier: DOID:0111989
Synonyms: autosomal recessive HIES with atypical mycobacteriosis; autosomal recessiv HIES with atypical mycobacteriosis; Hyper-IgE Syndrome with Atypical Mycobacteriosis, Autosomal Recessive; IMD35; susceptibility to infection due to TYK2 deficiency; TYK2 Deficiency
Parent terms: is a autosomal recessive disease; is a hyper IgE syndrome; is a primary immunodeficiency disease
Evidence codes: IEA electronic annotation

Associated genes (1):
- Tyk2 (tyrosine kinase 2): implicated via orthology, IEA based on TYK2 (Hsa)
